Gene set: Glioma
Species: Homo sapiens
Database: Enrichr library Rare Diseases AutoRIF ARCHS4 Predictions
Set type: genes associated with a disease
Resource: https://amp.pharm.mssm.edu/geneshot/

Genes (200):
B4GALT5, PKM, CALR, PFKFB3, GRN, EHD1, BLTP2, XAB2, PTBP1, KHSRP, PRRC2A, NOTCH2, DCAF15, SZRD1, NCOR2, MAN2B1, ARHGEF2, GATAD2A, INPPL1, PHRF1, GANAB, GNB2, CNOT1, DHX38, ICAM1,
NUCB1, MAPKAP1, INTS1, NELFB, HCFC1, HNRNPUL1, ATXN2L, MGAT1, NFKB2, GNA12, CTSZ, NECTIN2, POM121, CLPTM1, GALNT2, ARHGAP31, TTYH3, IER3, HDGF, HNRNPL, GTF3C1, SYMPK, MYO9B, OGFR, UPF1,
TRAF1, HIRA, TLN1, ABL1, CHPF2, EIF4G1, GNB1, MMP14, TRIO, DLST, ANAPC2, ERF, SLC39A7, NINJ1, TRRAP, CCDC71, SMG5, NEK6, DVL3, NOP9, KLF16, RAB5C, ATXN7L3, SART1, INCENP,
SRCAP, SDF4, POLR2A, CENPB, SELENON, SEC61A1, RPTOR, LRP1, WDR1, SRC, PLEKHM2, TRAF7, STRN4, SBF1, PRPF19, HTT, ZC3H7B, ARHGEF11, PBX2, MYH9, HUWE1, SRRM2, FSCN1, LASP1, TRIP10,
REXO1, NPLOC4, EIF3B, SEC16A, ANKRD52, TNIP1, RAPGEF1, RAD23B, RAVER1, GNAI2, SCAF1, U2AF2, SH3PXD2B, AP3D1, LMNB2, DNM2, FUS, GAK, ISY1-RAB43, APH1A, TMEM63B, ACIN1, FBXL19, SPHK1, ABCD1,
MOGS, SLC4A2, GCN1, LSS, SUPT6H, LMNB1, CHMP4B, PIM3, SPSB1, UBE2Z, SREBF2, ILF3, VAC14, SEPTIN9, BCL3, PPP6R1, MAFG, INF2, DHX37, FURIN, PTPN1, ATP13A3, CARM1, CLCN7, CCAR2,
CYFIP1, RELB, PLXNB2, TPM4, HELZ2, SMARCD1, HDLBP, PPIF, CDC42BPB, DENND5A, CMTR1, RAB35, SBNO2, FLII, IRAK1, BAG6, TRIM28, DOT1L, MMP19, CPSF7, NACC1, TAOK2, PCNX3, GRINA, CNOT3,
ZDHHC5, SENP3, TFE3, UBR4, CHERP, TRIM25, NDST1, AKT1S1, ABCC1, PRKCSH, FLNA, EPOP, GAA, PRPF8, LRRC59, KDM5C, AKT1, ABTB2, IGF2R, GRAMD1A, ZC3H12A, TICAM1, LAMP1, MAPKAPK2, SRRT
